Organism: Sus scrofa
Source: Gene Ontology annotations
Aspect: biological process
Evidence codes: IEA electronic annotation

Genes annotated directly (1):
- SOD2 (superoxide dismutase 2): involved in, IEA

GO term: positive regulation of phenotypic switching
Any process that activates or increases the frequency, rate or extent of phenotypic switching.
Identifier: GO:1900241
Synonyms: up regulation of phenotypic switching; up-regulation of phenotypic switching; upregulation of phenotypic switching
Parent terms: is a positive regulation of cellular process; is a regulation of phenotypic switching
Regulates: positively regulates phenotypic switching
